Organism: Danio rerio
Source: FishEnrichr library GO Biological Process 2018
Set type: genes annotated to a Gene Ontology biological process

Genes (53):
runx1 yap1 ncor2 scml4 npm1a sirt7 rbbp7 rpl11 rnf145b smarcd2 tet2 camk4 angptl2b dnmt1 pim2 tle3b tert dld stat1b cdx4 notch3 myef2 cbx8b brf1a tal1
tet3 meox1 sf3b1 jmjd1ca pttg1ipb dlc mib1 jmjd1cb smarcd1 gata2b sufu npm1b slc40a1 kri1 runx3 angptl1a mbd6 rpl19 mfn2 csf3r cxcl8a tmem88a hdac7a ifngr1 smarcal1
nol9 brd8b setd1ba

Gene set: tfec
